Gene list: PMC8016635 F1
Species: Homo sapiens
Database: Enrichr library PFOCR Pathways 2023
Study: PMC8016635
Set type: genes read from a pathway figure of a published paper
Resource: https://pfocr.wikipathways.org/

Genes (9):
- INSR (insulin receptor)
- KEAP1 (kelch like ECH associated protein 1)
- ATF4 (activating transcription factor 4)
- FOXO1 (forkhead box O1)
- PPL (periplakin)
- ATG7 (autophagy related 7)
- EIF2A (eukaryotic translation initiation factor 2A)
- GCLC (glutamate-cysteine ligase catalytic subunit)
- MTOR (mechanistic target of rapamycin kinase)
